# membrane (part 3 of 5)

Organism: Homo sapiens
Source: Gene Ontology annotations
Aspect: cellular component
Further genes annotated only to more specific terms: 4115
Evidence codes: EXP inferred from experiment; HDA high-throughput direct assay; IBA biological aspect of ancestor; IC inferred by curator; IDA direct assay; IEA electronic annotation; IMP mutant phenotype; IPI physical interaction; ISS sequence or structural similarity; NAS non-traceable author statement; RCA reviewed computational analysis; TAS traceable author statement

A lipid bilayer along with all the proteins and protein complexes embedded in it and attached to it.

Genes annotated directly, continued:
- LGALS8: located in, HDA PMID:19946888
- LILRB2 (leukocyte immunoglobulin like receptor B2): located in, TAS PMID:9079806
- LIN7A: located in, NAS PMID:15863617; IEA
- LIN7B: located in, NAS PMID:15863617
- LIN7C: located in, NAS PMID:15863617
- LMAN1: located in, HDA PMID:19946888; IEA
- LMAN2L (lectin, mannose binding 2 like): located in, TAS PMID:12609988; IEA
- LMBRD1: located in, HDA PMID:19946888
- LMBRD2: is active in, IBA | located in, HDA PMID:19946888
- LMF2 (lipase maturation factor 2): located in, HDA PMID:19946888
- LMNB1: located in, HDA PMID:19946888
- LMOD1: located in, TAS PMID:2026759
- LMTK2: located in, IDA PMID:12393858; IEA
- LNPEP: located in, HDA PMID:19946888; IEA
- LNPK (lunapark, ER junction formation factor): located in, NAS PMID:12732147
- LONP1: located in, HDA PMID:19946888
- LONP2 (lon peptidase 2, peroxisomal): located in, HDA PMID:19946888
- LPCAT1: located in, HDA PMID:19946888; IEA
- LPCAT3: is active in, IBA | located in, HDA PMID:19946888
- LPCAT4: located in, HDA PMID:19946888
- LPGAT1: located in, HDA PMID:19946888
- LPXN: located in, HDA PMID:19946888
- LRBA: is active in, IBA | located in, HDA PMID:19946888
- LRG1: located in, NAS PMID:3856868
- LRP1: located in, NAS PMID:23386614; IEA
- LRP10: located in, HDA PMID:19946888; IEA
- LRP12: located in, NAS PMID:9927190; IEA
- LRP3: located in, TAS PMID:9693042; IEA
- LRP8: located in, IC PMID:11152697; HDA PMID:19946888
- LRPPRC: located in, HDA PMID:19946888
- LRRC40: located in, HDA PMID:19946888
- LRRC41: located in, HDA PMID:19946888
- LRRC4C: located in, IDA PMID:14595443; NAS PMID:14595443
- LRRC59: located in, HDA PMID:19946888
- LRRC8A: located in, HDA PMID:19946888; IDA PMID:30095067
- LRRC8C: located in, HDA PMID:19946888
- LRRC8D: located in, HDA PMID:19946888; IDA PMID:32415200
- LRSAM1: located in, IDA PMID:15256501
- LSG1: located in, HDA PMID:19946888
- LSM4: located in, IDA PMID:15905169
- LSP1: located in, HDA PMID:19946888
- LSS: located in, HDA PMID:19946888
- LST1: located in, IDA PMID:10706707; IEA
- LTB4R2 (leukotriene B4 receptor 2): located in, HDA PMID:19946888; IEA
- LTC4S: located in, TAS PMID:8052639; IEA
- LTK: located in, IDA PMID:10445845; IEA
- LUZP1: located in, HDA PMID:19946888
- LVRN: located in, NAS PMID:17525158; IEA
- LY6D: located in, TAS PMID:7790363
- LYVE1: located in, TAS PMID:10037799
- M1AP: located in, NAS PMID:9927484
- M6PR: located in, HDA PMID:19946888
- MADCAM1: located in, TAS PMID:8502297; IEA
- MADD: located in, IDA PMID:8988362
- MAGED2: located in, HDA PMID:19946888
- MAGI3: located in, NAS PMID:10748157
- MAGT1: located in, HDA PMID:19946888
- MAN1A1: located in, HDA PMID:19946888; TAS PMID:8223597; IEA
- MAN1A2 (mannosidase alpha class 1A member 2): located in, HDA PMID:19946888; TAS PMID:9592125; IEA
- MAN1B1: is active in, IBA | located in, TAS PMID:10521544; IDA PMID:18003979; HDA PMID:19946888; IEA
- MAN2A1: located in, HDA PMID:19946888
- MAP2K1: located in, EXP PMID:10409742; IEA
- MAP2K2: located in, EXP PMID:10409742; IEA
- MAP2K3: located in, HDA PMID:19946888
- MAP3K11: located in, HDA PMID:19946888
- MAP3K12: located in, ISS PMID:9353328
- MAP3K13: located in, IDA PMID:9353328; IEA
- MAP4K1: located in, HDA PMID:19946888
- MAP7D3: located in, HDA PMID:19946888
- MAPT: colocalizes with, IMP (part of hippocampal pyramidal neuron) PMID:20655099
- MARCHF5: located in, HDA PMID:19946888
- MARCHF6: located in, IDA PMID:16373356; HDA PMID:19946888
- MARF1: located in, HDA PMID:19946888
- MARK2: located in, IMP PMID:14976552
- MARS1: located in, HDA PMID:19946888
- MAS1L: located in, NAS PMID:1723144; IEA
- MATR3: located in, HDA PMID:19946888
- MBOAT7 (membrane bound acylglycerophosphatidylinositol O-acyltransferase MBOAT7): is active in, IBA | located in, HDA PMID:19946888; IEA
- MBTPS2: located in, TAS PMID:9659902; IEA
- MC4R: located in, TAS PMID:8392067; IEA
- MCEMP1: located in, EXP PMID:15953541; IEA
- MCF2: located in, TAS PMID:3281159; IEA
- MCL1 (MCL1 apoptosis regulator, BCL2 family member): located in, IDA PMID:7896880; ISS; IEA
- MCM3: located in, HDA PMID:19946888
- MCM4: located in, HDA PMID:19946888
- MCM5: located in, HDA PMID:19946888
- MCM7: located in, HDA PMID:19946888
- MCOLN1: located in, NAS PMID:11030752; IDA PMID:29019983; IEA
- MCTP1: located in, IDA PMID:15528213; IEA
- MCTP2: located in, IDA PMID:15528213; HDA PMID:19946888; IEA
- MDN1: located in, HDA PMID:19946888
- MEAK7 (MTOR associated protein MEAK7): located in, IDA PMID:24223779; IEA
- MED1: located in, HDA PMID:19946888
- MED12: located in, HDA PMID:19946888
- MED13: located in, HDA PMID:19946888
- MED14: located in, HDA PMID:19946888
- MED15: located in, HDA PMID:19946888
- MED16: located in, HDA PMID:19946888
- MED17: located in, HDA PMID:19946888
- MED4: located in, HDA PMID:19946888
- MED6: located in, HDA PMID:19946888
- MELK: located in, HDA PMID:19946888
- MET: located in, NAS PMID:2819873; IEA
- MFGE8: located in, HDA PMID:19946888; IEA
- MFN1: located in, IDA PMID:27920125; IEA
- MFRP: located in, TAS PMID:11263980
- MFSD2A: located in, TAS PMID:26005865; IEA
- MFSD6: located in, HDA PMID:19946888
- MGAT1: located in, HDA PMID:19946888
- MGAT2 (alpha-1,6-mannosyl-glycoprotein 2-beta-N-acetylglucosaminyltransferase): located in, HDA PMID:19946888; IEA
- MGAT3: located in, TAS PMID:8370666; IEA
- MGAT5: located in, IDA PMID:10395745
- MGMT: located in, HDA PMID:19946888
- MGRN1: located in, HDA PMID:19946888
- MGST2: located in, IDA PMID:9278457; IEA
- MGST3 (microsomal glutathione S-transferase 3): located in, HDA PMID:19946888; IDA PMID:9278457; IEA
- MIA2: located in, HDA PMID:19946888
- MIA3: located in, IDA PMID:19269366; HDA PMID:19946888
- MIMS2: located in, IDA PMID:26968549
- MITD1: located in, IDA PMID:23045692; IEA
- MKI67: located in, HDA PMID:19946888
- MLC1: located in, IDA PMID:17628813; IEA
- MLEC: located in, HDA PMID:19946888
- MLF2: located in, HDA PMID:19946888
- MLH1: located in, HDA PMID:19946888
- MMD: located in, TAS PMID:7503749; IEA
- MME: located in, NAS PMID:2968607; IEA
- MMEL1: located in, IDA PMID:18539150; IEA
- MMGT1: located in, HDA PMID:19946888; IDA PMID:22119785
- MMP25: located in, NAS PMID:11034316
- MMS19 (MMS19 cytosolic iron-sulfur assembly component): located in, HDA PMID:19946888
- MOGS: located in, HDA PMID:19946888; TAS PMID:7635146
- MOSPD2: located in, HDA PMID:19946888
- MPDU1: located in, HDA PMID:19946888; IEA
- MPHOSPH9: located in, HDA PMID:19946888
- MPP1: located in, TAS PMID:1713685; HDA PMID:19946888; IEA
- MPP2: located in, EXP PMID:19665017; IEA
- MRC2: located in, HDA (part of mesenchymal stem cell; part of osteoblast) PMID:16210410; IEA
- MRGPRX2 (MAS related GPR family member X2): located in, IC PMID:12915402; IEA
- MSH2: located in, HDA PMID:19946888
- MSH3: located in, HDA PMID:19946888
- MSLN: located in, NAS PMID:8552591
- MSMO1: located in, TAS PMID:8663358
- MSR1: located in, NAS PMID:2251254; IEA
- MT-CO2: located in, HDA PMID:19946888; IEA
- MTA2: located in, HDA PMID:19946888
- MTCH2: is active in, IBA | located in, HDA PMID:19946888
- MTHFD1: located in, HDA PMID:19946888
- MTHFD1L: located in, HDA PMID:19946888
- MTMR3 (myotubularin related protein 3): is active in, IBA | located in, IDA PMID:10733931; EXP PMID:11676921; IEA
- MTMR4: is active in, IBA | located in, IDA PMID:11302699; IEA
- MTOR: located in, IDA PMID:11853878; HDA PMID:19946888
- MTX1: located in, TAS PMID:8660965; IEA
- MUC3A: located in, NAS PMID:10405327; NAS PMID:10512748; IEA
- MUC4: located in, NAS PMID:10920259
- MUL1: located in, HDA PMID:19946888
- MVP: located in, HDA PMID:19946888
- MYBBP1A: located in, HDA (part of mesenchymal stem cell; part of osteoblast) PMID:16210410; HDA PMID:19946888
- MYCBP2: located in, HDA PMID:19946888
- MYH14: located in, HDA PMID:19946888
- MYH9: located in, HDA PMID:19946888
- MYL6: located in, HDA PMID:19946888
- MYO18A: located in, HDA PMID:19946888
- MYO1C: located in, HDA PMID:19946888; IDA PMID:21402783
- MYO1G (myosin IG): located in, HDA PMID:19946888
- MYO5A: is active in, IBA | located in, HDA PMID:19946888; IDA PMID:24006491
- MYO6: located in, HDA PMID:19946888
- MYO9B: located in, HDA PMID:19946888
- NAA10: located in, HDA PMID:19946888
- NAA15: located in, HDA PMID:19946888
- NAAA: located in, IDA PMID:30301806; IEA
- NAALAD2: located in, NAS PMID:10085079; IEA
- NAALADL1: located in, NAS PMID:9388249; ISS
- NAGPA (N-acetylglucosamine-1-phosphodiester alpha-N-acetylglucosaminidase): located in, TAS PMID:10551838
- NAP1L1: located in, HDA PMID:19946888
- NAPA: located in, HDA PMID:19946888
- NAT10: located in, HDA PMID:19946888
- NAT8: located in, IDA PMID:20392701
- NAT8B: located in, NAS PMID:11397015
- NBAS: located in, HDA PMID:19946888
- NBEAL2: is active in, IBA | located in, HDA PMID:19946888
- NBR1: located in, HDA PMID:19946888
- NCAM1 (neural cell adhesion molecule 1): located in, HDA PMID:19946888; TAS PMID:3576199; IEA
- NCAM2: located in, TAS PMID:9226371; IEA
- NCAPD2: located in, HDA PMID:19946888
- NCAPD3 (non-SMC condensin II complex subunit D3): located in, HDA PMID:19946888
- NCAPG: located in, HDA PMID:19946888
- NCAPG2: located in, HDA PMID:19946888
- NCAPH: located in, HDA PMID:19946888
- NCAPH2: located in, HDA PMID:19946888
- NCDN: located in, HDA PMID:19946888; IDA PMID:23687301
- NCEH1: is active in, IBA | located in, HDA PMID:19946888; IEA
- NCF1 (neutrophil cytosolic factor 1): located in, EXP PMID:12356722; IDA PMID:8280052; IEA
- NCF2: located in, IDA PMID:8280052
- NCF4 (neutrophil cytosolic factor 4): located in, EXP PMID:11684018; IDA PMID:8280052; IEA
- NCKAP1L: located in, TAS PMID:1932118; HDA PMID:19946888
- NCLN: located in, HDA PMID:19946888; IEA
- NCOR1 (nuclear receptor corepressor 1): located in, HDA PMID:19946888
- NCOR2: located in, HDA PMID:19946888
- NCSTN: located in, NAS PMID:10993067; HDA PMID:19946888; IDA PMID:25043039; EXP PMID:25918421; 4 more
- NDC1: located in, HDA PMID:19946888
- NDC80: located in, HDA PMID:19946888
- NDE1 (nudE neurodevelopment protein 1): located in, HDA PMID:19946888
- NDST2: located in, TAS PMID:9601056
- NECTIN1: located in, NAS PMID:10932188; TAS PMID:9616127
- NECTIN2 (nectin cell adhesion molecule 2): located in, IDA PMID:12913096
- NELFCD: located in, HDA PMID:19946888
- NF1: located in, HDA PMID:19946888
- NF2: located in, HDA PMID:19946888
- NFAM1 (NFAT activating protein with ITAM motif 1): located in, IDA PMID:12615919; IEA
- NFXL1: located in, HDA PMID:19946888; IEA
- NGFR: located in, NAS PMID:11927634
- NHERF1: located in, IDA PMID:20736378; IEA
- NIBAN1: located in, HDA PMID:19946888; IEA
- NISCH: located in, HDA PMID:19946888
- NLGN1: located in, TAS PMID:21838267; IEA
- NLGN2: located in, NAS PMID:10892652; TAS PMID:21838267; IEA
- NLGN3: located in, TAS PMID:21838267; IEA
- NLGN4X: located in, NAS PMID:16377159; TAS PMID:21838267; IEA
- NLGN4Y: located in, TAS PMID:21838267; IEA
- NLRP3: is active in, IDA PMID:30487600
- NMD3 (NMD3 ribosome export adaptor): located in, HDA PMID:19946888
- NME1: located in, HDA PMID:19946888
- NMI: located in, IDA PMID:10950963
- NMT1: located in, EXP PMID:9506952; IEA
- NMT2: located in, EXP PMID:9506952; IEA
- NMUR1 (neuromedin U receptor 1): located in, IDA PMID:10899166; IEA
- NMUR2 (neuromedin U receptor 2): located in, IDA PMID:10899166; IEA
- NNT: located in, HDA PMID:19946888
- NOL9: located in, HDA PMID:19946888
- NOMO1: located in, HDA PMID:19946888
- NONO: located in, HDA PMID:19946888
- NOP14: located in, HDA PMID:19946888
- NOP56: located in, HDA PMID:19946888
- NOP58: located in, HDA PMID:19946888
- NOTCH2: located in, HDA PMID:19946888; IEA
- NOX4: located in, TAS PMID:10869423; IEA
- NPBWR1: located in, IC PMID:12401809; IEA
- NPBWR2: located in, IC PMID:12401809; IEA
- NPC1: located in, TAS PMID:10521290; HDA PMID:19946888; IEA
- NPHP1: located in, NAS PMID:10665934
- NPM1: located in, HDA PMID:19946888
- NPY4R: located in, IDA PMID:7493937; IDA PMID:7592911; IEA
- NR0B1: located in, IDA PMID:10848616
- NRAS: located in, HDA PMID:19946888; IEA
- NRG1: located in, NAS PMID:8096067; IEA
- NRM: located in, HDA PMID:19946888
- NRP2: located in, NAS PMID:11112349; TAS PMID:9288754; IEA
- NT5E: located in, IDA PMID:2129526; TAS PMID:2129526; IEA
- NTPCR: located in, HDA PMID:19946888
- NUCB1: located in, HDA PMID:19946888
- NUCLEOLIN: located in, HDA PMID:19946888
- NUF2: located in, HDA PMID:19946888
- NUFIP2: located in, HDA PMID:19946888
- NUP107: located in, HDA PMID:19946888
- NUP133: located in, HDA PMID:19946888
- NUP153 (nucleoporin 153): part of, IMP PMID:26051542
- NUP155: located in, HDA PMID:19946888
- NUP188: located in, HDA PMID:19946888
- NUP205: located in, HDA PMID:19946888
- NUP210: located in, HDA PMID:19946888
- NUP85: located in, HDA PMID:19946888
- NUP93: located in, HDA PMID:19946888
- NVL (nuclear VCP like): located in, HDA PMID:19946888
- OAS2: is active in, IBA | located in, HDA PMID:19946888; TAS PMID:2440675
- OASL: is active in, IBA | located in, HDA PMID:19946888
- OCIAD1: located in, HDA PMID:19946888
- OFD1 (OFD1 centriole and centriolar satellite protein): located in, HDA PMID:19946888
- OGA: located in, HDA PMID:19946888
- OGFOD3: located in, HDA PMID:19946888; IEA
- OGT: located in, EXP PMID:20824293; IEA
- OLA1: located in, HDA PMID:19946888
- OLR1: located in, TAS PMID:9052782
- OPA1: located in, HDA PMID:19946888
- OPN3: located in, NAS PMID:10234000; IEA
- OPN4: located in, TAS PMID:10632589; IEA
- OPRK1: located in, IDA PMID:22437504; IEA
- OR10A5: located in, NAS PMID:9787077; IEA
- OR1C1: located in, NAS PMID:9119360; IEA
- OR1Q1: located in, NAS PMID:9119360; IEA
- OR2D2: located in, NAS PMID:9787077; IEA
- OR2M4: located in, NAS PMID:9119360; IEA
- OR2S2: located in, NAS PMID:14983052; IEA
- OR3A4P: located in, NAS PMID:8004088; IEA
- OR4D1: located in, NAS PMID:9119360; IEA
- OR51B4: located in, NAS PMID:11121057; IEA
- OR51B5: located in, NAS PMID:11121057; IEA
- OR51B6: located in, NAS PMID:11121057; IEA
- OR51I1: located in, NAS PMID:11121057; IEA
- OR51I2 (olfactory receptor family 51 subfamily I member 2): located in, NAS PMID:11121057; IEA
- OR51J1: located in, NAS PMID:11121057; IEA
- OR51M1: located in, NAS PMID:11121057; IEA
- OR51V1: located in, NAS PMID:11121057; IEA
- OR52A5: located in, NAS PMID:11121057; IEA
- OR52D1: located in, NAS PMID:11121057; IEA
- OR5AC2 (olfactory receptor family 5 subfamily AC member 2): located in, NAS PMID:10706615; IEA
- OR5AN1: located in, IDA PMID:25901328; IEA
- OR5F1: located in, NAS PMID:9787077; IEA
- OR6A2: located in, NAS PMID:14983052; IEA
- OR6C2 (olfactory receptor family 6 subfamily C member 2): located in, NAS PMID:10706615; IEA
- OR6C3: located in, NAS PMID:10706615; IEA
- OR7A5: located in, NAS PMID:9119360; IEA
- OR8B8 (olfactory receptor family 8 subfamily B member 8): located in, NAS PMID:9119360; IEA
- OR8G1: located in, NAS PMID:9119360; IEA
- OR8G3: located in, NAS PMID:9119360; IEA
- ORAI1: is active in, IBA | located in, HDA PMID:19946888; IEA
- ORC2: located in, HDA PMID:19946888
- ORC6: located in, HDA PMID:19946888
- OSBP: located in, IDA PMID:21988961
- OSBP2: located in, EXP PMID:11278871; IEA
- OSBPL3 (oxysterol binding protein like 3): located in, HDA PMID:19946888
- OSBPL5: is active in, IBA | located in, HDA PMID:19946888
- OSBPL8: is active in, IBA | located in, HDA PMID:19946888
- OTOF: located in, TAS PMID:10192385; IEA
- OXGR1: located in, TAS PMID:12098360; IEA
- P2RX4: located in, IDA PMID:17785580; HDA PMID:19946888; IEA
- P2RX7: located in, IDA PMID:17785580; IEA
- P2RY12: located in, IDA PMID:12578987; IEA
- P2RY14: located in, NAS PMID:10753868; IEA
- P3H1: located in, HDA PMID:19946888
- P4HA1 (prolyl 4-hydroxylase subunit alpha 1): located in, HDA PMID:19946888
- PA2G4: located in, HDA PMID:19946888
- PABPC1: located in, HDA PMID:19946888
- PAF1: part of, IDA PMID:22046413
- PAFAH1B3: located in, HDA PMID:19946888
- PAICS: located in, HDA PMID:19946888
- PAK2: located in, EXP PMID:16617111; IEA
- PALS2: located in, NAS PMID:11311936; IEA
- PAM: located in, HDA PMID:19946888; IEA
- PANX1: located in, HDA PMID:19946888
- PAPOLG: located in, HDA PMID:19946888
- PARP1: located in, HDA PMID:19946888
- PARP14: located in, HDA PMID:19946888
- PARP16: is active in, IBA | located in, HDA PMID:19946888
- PARP4: located in, HDA PMID:19946888
- PARP9: located in, HDA PMID:19946888
- PCBP1: located in, HDA PMID:19946888
- PCBP2: located in, HDA PMID:19946888
- PCDHB10: located in, NAS PMID:11322959; IEA
- PCDHB11: located in, NAS PMID:11322959; IEA
- PCDHB13 (protocadherin beta 13): located in, NAS PMID:11322959; IEA
- PCDHB14: located in, NAS PMID:11322959; IEA
- PCDHB16: located in, NAS PMID:11322959; IEA
- PCDHB2 (protocadherin beta 2): located in, NAS PMID:11322959; IEA
- PCDHB3: located in, NAS PMID:11322959; IEA
- PCDHB4: located in, NAS PMID:11322959; IEA
- PCDHB5: located in, NAS PMID:11322959; IEA
- PCDHB6: located in, NAS PMID:11322959; IEA
- PCDHB9: located in, NAS PMID:11322959; IEA
- PCDHGB4: located in, NAS PMID:9199196; IEA
- PCDHGC3: located in, NAS PMID:8508762; IEA
- PCM1: located in, HDA PMID:19946888
- PCNT: located in, HDA PMID:19946888
- PCSK2: is active in, IBA | located in, IDA PMID:8034613
- PCYOX1L (prenylcysteine oxidase 1 like): located in, HDA PMID:19946888
- PDCD2L: located in, HDA PMID:19946888
- PDCD6IP: located in, HDA PMID:19946888
- PDE3B: located in, IDA PMID:18586889; HDA PMID:19946888; ISS; IEA
- PDE4A: located in, TAS PMID:9677330; IEA
- PDE4D: located in, IDA PMID:9371713; IEA
- PDGFRA (platelet derived growth factor receptor alpha): located in, HDA PMID:19946888
- PDGFRB: located in, IDA PMID:16477012; HDA PMID:19946888
- PDPN: located in, EXP PMID:17046996; EXP PMID:20962267; IDA PMID:24275092; IEA
- PDZD8 (PDZ domain containing 8): located in, HDA PMID:19946888
- PEF1: located in, EXP PMID:11278427; IEA
- PELP1: located in, HDA PMID:19946888
- PES1: located in, HDA PMID:19946888
- PEX11B: located in, HDA PMID:19946888
- PEX13: located in, HDA PMID:19946888; IEA
- PEX14: located in, HDA PMID:19946888; ISS
- PEX16 (peroxisomal biogenesis factor 16): located in, HDA PMID:19946888
- PEX19: located in, IDA PMID:10051604; IEA
- PEX2: located in, HDA PMID:19946888
- PEX3: located in, HDA PMID:19946888
- PEX5: located in, IDA PMID:10514471
- PFKL: is active in, IBA | located in, HDA PMID:19946888
- PFKP (phosphofructokinase, platelet): is active in, IBA | located in, HDA PMID:19946888
- PFN1: located in, HDA PMID:19946888
- PGAM1: located in, HDA PMID:19946888
- PGAP2: located in, TAS PMID:10585768
- PGK1: located in, HDA PMID:19946888
- PGLYRP2: located in, NAS PMID:11461926; IEA
- PGLYRP3: located in, NAS PMID:11461926
- PGLYRP4: located in, NAS PMID:11461926
- PGRMC1: is active in, IBA | located in, HDA PMID:19946888
- PGRMC2: is active in, IBA | located in, HDA PMID:19946888; TAS PMID:9705155; IEA
- PHB1: located in, HDA (part of mesenchymal stem cell; part of osteoblast) PMID:16210410; HDA PMID:19946888; IEA
- PHLDB2: located in, EXP PMID:12376540; IEA
- PHRF1: located in, HDA PMID:19946888
- PI4K2A (phosphatidylinositol 4-kinase type 2 alpha): is active in, IEA | located in, HDA PMID:19946888; IDA PMID:24675427; IEA
- PI4K2B (phosphatidylinositol 4-kinase type 2 beta): located in, HDA PMID:19946888
- PI4KA: located in, HDA PMID:19946888
- PICALM: located in, HDA PMID:19946888; IEA; ISS PMID:25898166
- PIGA: located in, HDA PMID:19946888
- PIGB: located in, NAS PMID:8861954
- PIGG: located in, HDA PMID:19946888
- PIGK: located in, HDA PMID:19946888
- PIGN: located in, HDA PMID:19946888; IEA
- PIGO: located in, HDA PMID:19946888
- PIGS: located in, HDA PMID:19946888
- PIGT: located in, HDA PMID:19946888
- PIGU: located in, HDA PMID:19946888; IEA
- PIK3C2A: located in, HDA PMID:19946888
- PIK3C3: is active in, IBA | located in, HDA PMID:19946888
- PIK3CG: located in, IDA PMID:12507995; HDA PMID:19946888
- PIK3R1 (phosphoinositide-3-kinase regulatory subunit 1): located in, HDA PMID:19946888; IEA
- PIK3R4: located in, HDA PMID:19946888; IEA
- PINK1: located in, IDA PMID:24798695
- PKD1: located in, NAS PMID:10097141; IDA PMID:30093605; IEA
- PKD1L1: is active in, IBA | located in, TAS PMID:11863367
- PKD2: is active in, IBA | located in, IDA PMID:30093605; IEA
- PKD2L1: is active in, IBA | located in, IDA (part of taste bud) PMID:19812697; NAS PMID:9748274; NAS PMID:9878261; IEA
- PKD2L2: is active in, IBA | located in, TAS PMID:10602361; IEA; ISS
- PKDREJ: is active in, IBA | located in, TAS PMID:9949214; IEA
- PKHD1L1: located in, NAS PMID:12620974; IEA
- PKMYT1: located in, HDA PMID:19946888; TAS PMID:9001210; IEA
- PKP2: located in, TAS PMID:8922383
- PLA2G15: located in, EXP PMID:25727495; IEA
- PLA2G4C: located in, TAS PMID:10085124
- PLAUR (plasminogen activator, urokinase receptor): located in, NAS PMID:1689240
- PLCH1: located in, EXP PMID:15702972; IEA
- PLD1: located in, HDA PMID:19946888; TAS PMID:8530346
- PLEK: located in, HDA PMID:19946888
- PLEKHA2: located in, IDA PMID:19786618
- PLEKHA5: located in, HDA PMID:19946888
- PLEKHB1 (pleckstrin homology domain containing B1): is active in, IBA | located in, IDA PMID:10585447; IEA
- PLIN3: located in, HDA PMID:19946888
- PLN: is active in, IBA | located in, IDA PMID:19708671; IEA; ISS
- PLP2: located in, TAS PMID:9124532; IEA
- PLPP1: located in, IDA PMID:9305923; IDA PMID:9468526
- PLPP2: located in, EXP PMID:16467304; IDA PMID:9705349; IEA
- PLPP3: located in, IDA PMID:9305923; IDA PMID:9705349; IEA
- PLSCR1: located in, HDA PMID:19946888
- PLXNC1 (plexin C1): located in, HDA PMID:19946888; IEA
- PMEPA1: located in, NAS PMID:10873380
- PMVK: located in, HDA PMID:19946888
- PNKD: located in, IDA PMID:22214848
- PNKP: located in, HDA PMID:19946888
- PNN: located in, HDA PMID:19946888
- PNPLA3: located in, EXP PMID:15364929; IDA PMID:22560221; ISS; IEA
- PNPLA6: located in, HDA PMID:19946888; IEA
- PNPLA8: is active in, IBA | located in, IDA PMID:10833412; IDA PMID:18171998
- POFUT1: located in, IDA PMID:11524432; HDA PMID:19946888; IDA PMID:9023546
- POLD1: located in, HDA PMID:19946888
- POLR2B (RNA polymerase II subunit B): located in, HDA PMID:19946888
- POLR3A: located in, HDA PMID:19946888
- POMGNT1: located in, IMP PMID:27493216
- POMT1: located in, TAS PMID:10366449; IEA
- POPDC1 (popeye domain cAMP effector 1): located in, NAS PMID:10441744; IDA PMID:16188940; EXP PMID:26642364; IEA
- POPDC2: located in, NAS PMID:10882522; EXP PMID:26642364; IEA
- POPDC3 (popeye domain cAMP effector 3): located in, NAS PMID:10882522; IEA
- POR: located in, HDA PMID:19946888
- PPIA: located in, HDA PMID:19946888
- PPIB: located in, HDA PMID:19946888
- PPIF: located in, TAS PMID:1744118
- PPM1A: located in, EXP PMID:20213681; EXP PMID:25255805; ISS; IEA
- PPP1R15A (protein phosphatase 1 regulatory subunit 15A): located in, IDA PMID:21518769
- PPP1R21: is active in, IBA | located in, HDA PMID:19946888
- PPP1R3F: located in, IDA PMID:21668450; IEA
- PPP2CA: located in, NAS PMID:11007961
- PPP2R1A: located in, NAS PMID:11007961
- PPT1: located in, HDA PMID:19946888
- PRCD: located in, EXP PMID:27613864; IEA
- PRDX6: located in, HDA PMID:19946888
- PREB: located in, HDA PMID:19946888
- PREP: located in, HDA PMID:19946888
- PRF1: is active in, IBA | located in, HDA PMID:19946888; IDA PMID:20889983; IEA
- PRIM1: located in, HDA PMID:19946888
- PRKAG1: located in, HDA PMID:19946888
- PRKAR1A: located in, HDA PMID:19946888
- PRKAR2A: located in, TAS PMID:10799517; HDA PMID:19946888
- PRKCI: located in, EXP PMID:16452474; IEA
- PRKCZ: located in, TAS PMID:7925449; ISS; IEA
- PRKDC: located in, HDA PMID:19946888
- PRKRA: located in, HDA PMID:19946888
- PRPF19: located in, HDA PMID:19946888
- PRPF40A: located in, HDA PMID:19946888
- PRPF6: located in, HDA PMID:19946888
- PRPF8: located in, HDA PMID:19946888
- PRPH: located in, HDA PMID:19946888
- PRPH2: located in, TAS PMID:1749427; IEA; ISS
- PRR11: located in, HDA PMID:19946888
- PRRC2A: located in, HDA PMID:19946888
- PRRC2C: located in, HDA PMID:19946888
- PRRG3: located in, NAS PMID:11171957; IEA
- PRRG4: located in, NAS PMID:11171957
- PRSS21: located in, TAS PMID:9826525
- PSD4: located in, HDA PMID:19946888
- PSEN1: located in, IDA PMID:22375059; IDA PMID:26280335; TAS PMID:7596406; TAS PMID:8878479; 1 more
- PSEN2: located in, HDA PMID:19946888; IEA
- PSENEN: located in, EXP PMID:12198112; IDA PMID:25043039; IDA PMID:26280335; IEA
- PSMB2: located in, HDA PMID:19946888
- PSMC1: located in, HDA PMID:19946888; IEA
- PSMC2: located in, HDA (part of mesenchymal stem cell; part of osteoblast) PMID:16210410; HDA PMID:19946888
- PSMC3: located in, HDA PMID:19946888
- PSMC4: located in, HDA PMID:19946888
- PSMC5: located in, HDA PMID:19946888
- PSMC6: located in, HDA PMID:19946888
- PSMD1: located in, HDA PMID:19946888
- PSMD11 (proteasome 26S subunit, non-ATPase 11): located in, HDA PMID:19946888
- PSMD12: located in, HDA PMID:19946888
- PSMD13: located in, HDA PMID:19946888
- PSMD2: located in, HDA PMID:19946888
- PSMD3: located in, HDA PMID:19946888
- PSMD7: located in, HDA PMID:19946888
- PSME2 (proteasome activator subunit 2): located in, HDA PMID:19946888
- PSME3: located in, HDA PMID:19946888
- PSMF1 (proteasome inhibitor subunit 1): located in, HDA PMID:19946888
- PSTPIP1: located in, HDA PMID:19946888
- PTAFR (platelet activating factor receptor): located in, NAS PMID:1281995; NAS PMID:1656963; IEA
- PTBP1: located in, HDA PMID:19946888
- PTDSS1: located in, HDA PMID:19946888; ISS
- PTGDR: located in, NAS PMID:7642548; IEA
- PTGER3: located in, NAS PMID:9073510; IEA
- PTGER4: located in, NAS PMID:8163486; IEA
- PTGES (prostaglandin E synthase): is active in, IBA | located in, TAS PMID:10377395; EXP PMID:16439136; IDA PMID:18682561; EXP PMID:27684486; 1 more
- PTPN5: located in, TAS PMID:2263249
- PTPN6: located in, TAS PMID:10506221
- PTPRC (protein tyrosine phosphatase receptor type C): located in, TAS PMID:15095367; HDA PMID:19946888
- PTPRK: located in, NAS PMID:9047348; IEA
- PTPRO: located in, TAS PMID:10498613; IEA
- PTPRT: located in, NAS PMID:9602027; IEA
- PTRH2: located in, HDA PMID:19946888
- PTTG1IP: located in, HDA PMID:19946888; IEA
- PVR: located in, IDA PMID:12913096; TAS PMID:2170108
- PXMP2: located in, HDA PMID:19946888; IEA
- PYGB (glycogen phosphorylase B): located in, HDA PMID:19946888
- QPCTL: located in, HDA PMID:19946888
- QRFPR: located in, IC PMID:12960173; IEA
- RAB1A: located in, EXP PMID:19942850; EXP PMID:23815289; IEA
- RAB1B: located in, EXP PMID:11389151; IEA
- RAB24: located in, EXP PMID:10660536; IEA
- RAB32: located in, IDA PMID:22511774
- RAB38: located in, IDA PMID:22511774
- RAB5A: located in, EXP PMID:23815289; IEA
- RAB5B: located in, TAS PMID:1541686
- RAB6A (RAB6A, member RAS oncogene family): located in, IDA PMID:12447383
- RABAC1: located in, HDA PMID:19946888; IEA
- RAD21: located in, HDA PMID:19946888
- RAD50: located in, HDA PMID:19946888
- RAET1E: located in, EXP PMID:15240696; IEA
- RALBP1: is active in, IBA | located in, IDA PMID:10924126; IDA (part of erythrocyte) PMID:11437348
- RAMP3: located in, EXP PMID:23674134; IEA
- RAN: located in, HDA PMID:19946888
- RANBP2 (RAN binding protein 2): located in, HDA PMID:19946888
- RAP1B: located in, TAS PMID:2105724; TAS PMID:2123345; IEA
- RAP1GAP: located in, IDA PMID:10476970
- RAP2B: located in, IMP (part of platelet) PMID:18582561; IEA
- RAPGEF2: located in, IDA PMID:10608883
- RAPGEF3 (Rap guanine nucleotide exchange factor 3): located in, TAS PMID:10777494
- RAPGEF4: located in, TAS PMID:10777494; IEA
- RAPGEFL1: located in, TAS PMID:9582122
- RARG: located in, NAS PMID:17943189
- RARRES1: located in, EXP PMID:21303978; TAS PMID:8601727; IEA
- RARS1: located in, HDA PMID:19946888
- RASAL3: located in, HDA PMID:19946888
- RASGRP1: located in, TAS PMID:9582122
- RASGRP4: located in, IDA (existence overlaps cellular response to phorbol 13-acetate 12-myristate) PMID:11880369
- RBM19: located in, HDA PMID:19946888
- RBM23: located in, HDA PMID:19946888
- RBMX: located in, HDA (part of mesenchymal stem cell; part of osteoblast) PMID:16210410
- RC3H2 (ring finger and CCCH-type domains 2): located in, IDA PMID:10938276
- RCC2: colocalizes with, IDA PMID:25074804
- RCE1 (Ras converting CAAX endopeptidase 1): located in, HDA PMID:19946888
- RDH10: located in, IDA PMID:19458327; IEA
- RDH14: located in, HDA (part of mesenchymal stem cell; part of osteoblast) PMID:16210410
- RECQL: located in, HDA PMID:19946888
- RECQL4: located in, HDA PMID:19946888
- REEP1: located in, IDA PMID:20200447; IEA
- REN: located in, EXP PMID:12045255; IEA
- RETSAT: located in, HDA PMID:19946888
- RFFL: located in, HDA PMID:19946888
- RGP1: located in, IDA PMID:23091056; IEA
- RGS19: located in, TAS PMID:9571244; IEA
- RGS5: located in, EXP PMID:15670159; IEA
- RGS6: located in, IDA PMID:10521509; IEA
- RGS7 (regulator of G protein signaling 7): located in, EXP PMID:10521509; IEA
- RHAG: located in, EXP PMID:15856280; EXP PMID:18931342; IDA PMID:22012326; EXP PMID:27247322; 1 more
- RHBDL1: located in, TAS PMID:9662444; IEA
- RHEB: located in, TAS PMID:8206940; IEA
- RHO: located in, EXP PMID:12566452; EXP PMID:25664179; EXP PMID:26200343; EXP PMID:28753425; 2 more
- RHOT1 (ras homolog family member T1): located in, HDA PMID:19946888
- RHOT2: located in, HDA PMID:19946888
- RIC1: located in, IDA PMID:23091056; IEA
- RIPOR1 (RHO family interacting cell polarization regulator 1): located in, IDA PMID:27807006
- RNASEK: located in, IDA PMID:33065002
- RNF139: located in, TAS PMID:12032852
- RNF149: located in, HDA PMID:19946888; IEA

Identifier: GO:0016020
Parent terms: is a cellular anatomical structure
Child terms with annotated genes: annulate lamellae (5); plasma membrane (5970); clathrin-coated pit (73); outer membrane (274); extrinsic component of membrane (169); organelle membrane (3921); phagophore assembly site membrane (20); nuclear outer membrane-endoplasmic reticulum membrane network (1317); coated membrane (96); side of membrane (672); plasma membrane region (1373); membrane protein complex (1307); membrane microdomain (303)
